Organism: Homo sapiens
Source: DisGeNET, all sources
Class: Congenital Abnormality

Score 0.1 to 0.3 (40):
BRCA2, CHN1, DNA2, FANCA, FANCC, FANCD2, FANCE, GLI3, HOXD13, PBX1, DPF2, SALL1, SMARCA4, SMARCB1, SMARCC2, SMARCE1, SMS, SNRPB, SOX4, SOX11, XRCC4, KMT2D, HMGA2, NRIP1, ARID1A,
ADAMTS3, MAFB, SPINK5, SPECC1L, LEMD3, NIPBL, DACT1, ARID1B, FAT4, FUZ, VANGL1, COL25A1, CCNQ, CCBE1, ARID2

Score below 0.1, mostly text-mined (1):
- GLA (galactosidase alpha)

Disease: Ectopic kidney
UMLS: C0238207
